# nuclear-transcribed mRNA catabolic process, nonsense-mediated decay

Organism: Homo sapiens
Source: Gene Ontology annotations
Aspect: biological process
Evidence codes: IBA biological aspect of ancestor; IDA direct assay; IEA electronic annotation; IGI genetic interaction; IMP mutant phenotype; ISS sequence or structural similarity; NAS non-traceable author statement; TAS traceable author statement

The nonsense-mediated decay pathway for nuclear-transcribed mRNAs degrades mRNAs in which an amino-acid codon has changed to a nonsense codon; this prevents the translation of such mRNAs into truncated, and potentially harmful, proteins.

Genes annotated directly (25):
- CTIF (cap binding complex dependent translation initiation factor): involved in, IMP PMID:19648179
- DCP2 (decapping mRNA 2): involved in, IEA
- DHX34 (DExH-box helicase 34): involved in, IBA
- EIF3E (eukaryotic translation initiation factor 3 subunit E): involved in, IMP PMID:17468741
- EIF4A3 (eukaryotic translation initiation factor 4A3): involved in, IMP PMID:16209946
- GSPT1 (G1 to S phase transition 1): involved in, TAS PMID:15326224
- MAGOH (mago homolog, exon junction complex subunit): involved in, IMP PMID:16209946; IGI with MAGOHB PMID:23917022; IBA; IEA
- MAGOHB (mago homolog B, exon junction complex subunit): involved in, IGI with MAGOH PMID:23917022; IBA; IEA
- NCBP1 (nuclear cap binding protein subunit 1): involved in, IDA PMID:11551508; NAS PMID:16186820; IDA PMID:17873884; IMP PMID:18369367; 1 more
- NCBP2 (nuclear cap binding protein subunit 2): involved in, IDA PMID:11551508; NAS PMID:16186820; IMP PMID:17873884; IMP PMID:18369367
- PNRC2 (proline rich nuclear receptor coactivator 2): involved in, IDA PMID:19150429; IBA
- PYM1 (PYM1 exon junction complex associated factor): involved in, IDA PMID:19410547
- RBM8A (RNA binding motif protein 8A): involved in, IMP PMID:16209946
- RC3H1 (ring finger and CCCH-type domains 1): involved in, ISS
- RNPS1 (RNA binding protein with serine rich domain 1): involved in, IDA PMID:11546874; IMP PMID:16209946
- SMG1 (SMG1 nonsense mediated mRNA decay associated PI3K related kinase): involved in, NAS PMID:11331269; IDA PMID:11544179; TAS PMID:16488880; TAS; 2 more
- SMG5 (SMG5 nonsense mediated mRNA decay factor): involved in, TAS PMID:16488880; NAS PMID:23348841; IBA
- SMG6 (SMG6 nonsense mediated mRNA decay factor): involved in, TAS PMID:16488880; IMP PMID:18974281; IMP PMID:19060897; IMP PMID:20930030; 3 more
- SMG7 (SMG7 nonsense mediated mRNA decay factor): involved in, TAS PMID:16488880; NAS PMID:23348841; IBA
- SMG8 (SMG8 nonsense mediated mRNA decay factor): involved in, IMP PMID:19417104; IEA; IBA
- SMG9 (SMG9 nonsense mediated mRNA decay factor): involved in, IMP PMID:19417104; IEA; IBA
- UPF1 (UPF1 RNA helicase and ATPase): involved in, NAS PMID:10999600; IDA PMID:17468741; IMP PMID:18369367; TAS PMID:26255671; 3 more
- UPF2 (UPF2 regulator of nonsense mediated mRNA decay): involved in, TAS PMID:16488880; TAS PMID:17468741; IMP PMID:18369367; IMP PMID:19556969; 2 more
- UPF3B (UPF3B regulator of nonsense mediated mRNA decay): involved in, NAS PMID:11163187; IDA PMID:16601204; IMP PMID:18369367; IEA; 1 more
- ZC3H12A (zinc finger CCCH-type containing 12A): involved in, ISS

Shown not to apply (1):
- UPF3A (UPF3A regulator of nonsense mediated mRNA decay): involved in, IDA PMID:16601204

Complexes and other annotated entities (2):
- SMG5-SMG7, nonsense-mediated decay complex: involved in, NAS PMID:23348841
- Nuclear cap-binding complex: involved in, NAS PMID:16186820

Further genes annotated to more specific terms (3):
SKIC8, SKIC2, SKIC3

Identifier: GO:0000184
Synonyms: mRNA breakdown, nonsense-mediated decay; mRNA catabolic process, nonsense-mediated; mRNA catabolism, nonsense-mediated; mRNA degradation, nonsense-mediated decay; nonsense-mediated mRNA decay; nuclear mRNA catabolic process, nonsense-mediated decay
Parent terms: is a nuclear-transcribed mRNA catabolic process
Child terms with annotated genes: nuclear-transcribed mRNA catabolic process, 3'-5' exonucleolytic nonsense-mediated decay (3)
